tRNA binding
Candida parapsilosis CDC317, Gene Ontology annotations

Binding to a transfer RNA.

Identifier: GO:0000049
Parent terms: is a RNA binding
Aspect: molecular function
Evidence codes: IEA electronic annotation

Genes annotated directly: enables, IEA (9):
- MSF1 (phenylalanine--tRNA ligase)
- CPAR2_300810 (Ran GTPase-binding protein)
- CPAR2_802420 (ribonuclease P/MRP protein subunit)
- ILS1 (isoleucine--tRNA ligase)
- CPAR2_802020 (isoleucine--tRNA ligase)
- NCS2 (Ncs2p)
- FRS2 (phenylalanine--tRNA ligase subunit alpha)
- CPAR2_802340 (glutamate--tRNA ligase)
- CPAR2_400010 (tRNA adenylyltransferase)
